Organism: Schizosaccharomyces pombe
Source: Gene Ontology annotations
Aspect: molecular function
Evidence codes: IBA biological aspect of ancestor; IEA electronic annotation; ISS sequence or structural similarity

Genes annotated directly (2):
- yrs1: enables, IEA; IBA
- SPOM_SPCC576.06C: enables, IEA; ISS; IBA

GO term: tyrosine-tRNA ligase activity
Catalysis of the reaction: L-tyrosine + ATP + tRNA(Tyr) = L-tyrosyl-tRNA(Tyr) + AMP + diphosphate + 2 H+.
Identifier: GO:0004831
Synonyms: tyrosyl-tRNA synthetase activity
Parent terms: is a aminoacyl-tRNA ligase activity
